CUZD1 (Homo sapiens): relations recorded in MSigDB transcription factor motif sets

CUZD1 has its expression controlled by ATF3; NR3C1.